# vacuolar proton-transporting V-type ATPase complex

Organism: Homo sapiens
Source: Gene Ontology annotations
Aspect: cellular component
Evidence codes: IBA biological aspect of ancestor; IDA direct assay; IEA electronic annotation; IMP mutant phenotype; NAS non-traceable author statement

A proton-transporting two-sector ATPase complex found in the vacuolar membrane, where it acts as a proton pump to mediate acidification of the vacuolar lumen.

Genes annotated directly (14):
- VMA22 (vacuolar ATPase assembly factor VMA22): part of, IDA PMID:28296633; IBA
- TCIRG1 (T cell immune regulator 1, ATPase H+ transporting V0 subunit a3): part of, IBA
- ATP6V1G3 (ATPase H+ transporting V1 subunit G3): part of, IEA
- VMA12 (vacuolar ATPase assembly factor VMA12): part of, IDA PMID:28296633
- ATP6V0A2 (ATPase H+ transporting V0 subunit a2): part of, IBA
- ATP6V1F (ATPase H+ transporting V1 subunit F): part of, IDA PMID:18752060
- ATP6AP2 (ATPase H+ transporting accessory protein 2): part of, IMP PMID:29127204; IMP PMID:30985297
- ATP6V1B1 (ATPase H+ transporting V1 subunit B1): part of, IMP PMID:12414817
- ATP6V0A4 (ATPase H+ transporting V0 subunit a4): part of, IDA PMID:10973252; IBA; IEA
- ATP6V1G2 (ATPase H+ transporting V1 subunit G2): part of, IEA
- ATP6V1G1 (ATPase H+ transporting V1 subunit G1): part of, IEA
- ATP6V0A1 (ATPase H+ transporting V0 subunit a1): part of, IBA
- ATP6V0D2 (ATPase H+ transporting V0 subunit d2): part of, IDA PMID:18752060; IBA; IEA
- ATP6V0D1 (ATPase H+ transporting V0 subunit d1): part of, NAS PMID:11118322; IDA PMID:18752060; IBA; IEA

Further genes annotated to more specific terms (15):
- ATP6AP1 (ATPase H+ transporting accessory protein 1)
- ATP6V0B (ATPase H+ transporting V0 subunit b)
- ATP6V0C (ATPase H+ transporting V0 subunit c)
- ATP6V0E1 (ATPase H+ transporting V0 subunit e1)
- ATP6V0E2 (ATPase H+ transporting V0 subunit e2)
- ATP6V1A (ATPase H+ transporting V1 subunit A)
- ATP6V1B2 (ATPase H+ transporting V1 subunit B2)
- ATP6V1C1 (ATPase H+ transporting V1 subunit C1)
- ATP6V1C2 (ATPase H+ transporting V1 subunit C2)
- ATP6V1D (ATPase H+ transporting V1 subunit D)
- ATP6V1E1 (ATPase H+ transporting V1 subunit E1)
- ATP6V1E2 (ATPase H+ transporting V1 subunit E2)
- ATP6V1H (ATPase H+ transporting V1 subunit H)
- RNASEK (ribonuclease K)
- SPAAR (small regulatory polypeptide of amino acid response)

Identifier: GO:0016471
Synonyms: vacuolar hydrogen-translocating V-type ATPase complex
Parent terms: is a proton-transporting V-type ATPase complex; part of vacuolar membrane
Child terms with annotated genes: vacuolar proton-transporting V-type ATPase, V0 domain (11); vacuolar proton-transporting V-type ATPase, V1 domain (13); lysosomal proton-transporting V-type ATPase complex (7)
